Organism: Gallus gallus
Source: Gene Ontology annotations
Aspect: biological process
Evidence codes: IEA electronic annotation

Genes annotated directly (1):
- PRICKLE1 (prickle planar cell polarity protein 1): involved in, IEA

GO term: negative regulation of cardiac muscle cell myoblast differentiation
Any process that stops, prevents or reduces the frequency, rate or extent of cardiac muscle cell myoblast differentiation.
Identifier: GO:2000691
Synonyms: negative regulation of myocardial precursor cell differentiation
Parent terms: is a negative regulation of myoblast differentiation; is a negative regulation of cardioblast differentiation; is a regulation of cardiac muscle cell myoblast differentiation
Regulates: negatively regulates cardiac muscle cell myoblast differentiation
